# Medulloepithelioma

Organism: Homo sapiens
Source: Harmonizome dataset DISEASES Text-mining Gene-Disease Association Evidence Scores 2025
Set type: disease
Association: gene-disease associations from automated text-mining of biomedical literature
Measurement: association by text-mining

Genes (67):
DICER1, LIN28A, SMARCB1, SYP, TTYH1, ENO2, CD99, NES, FOXR2, CD99L2, GFAP, MYCN, OLIG2, SHH, MN1, DROSHA, MYOG, SMARCA4, NF1, RBFOX3, BEND2, EWSR1, TP53, H3C2, NCAM1,
MYC, H3-3A, KMT2D, KRT7, CRX, MYO9B, ATRX, KIAA1549, WT1, TYR, KRT20, PTCH1, TERT, XPO5, BRAF, NKX2-2, EZHIP, MAP2, GSE1, IDH1, RELA, GLI2, B3GAT1, TARBP2, CXXC5,
YAP1, CTNNB1, L1CAM, NUTM1, CDKN2A, PAX8, GNA11, PATZ1, INA, MYBL1, SALL4, OTX2, PTEN, MTOR, PRAME, FAM131B, KRT75
